Set: Mitochondrial Dna Depletion Syndrome
Species: Homo sapiens
Database: Harmonizome dataset DisGeNET Gene-Disease Associations
Link: https://www.disgenet.org/browser/0/1/0/C2749861
Set type: disease
Association: gene-disease associations curated from genetic association studies
Measurement: genetic association by data aggregation from genome-wide association and other genetic association studies

Genes (14):
RRM2B, SUCLG1, TK2, OPA1, SCO2, TYMP, EDAR, SUCLA2, POLG, TFAM, SLC25A4, DGUOK, MGME1, OVOL2
